Set: TG(20:3(5Z,8Z,11Z)/18:4(6Z,9Z,12Z,15Z)/22:5(7Z,10Z,13Z,16Z,19Z))
Species: Homo sapiens
Database: Harmonizome dataset HMDB Metabolites of Enzymes
Link: http://www.hmdb.ca/metabolites/HMDB51316
Set type: metabolite
Association: protein-metabolite associations by manual literature curation
Measurement: association by literature curation

Genes (34):
- APOA1 (apolipoprotein A1)
- APOA4 (apolipoprotein A4)
- APOA5 (apolipoprotein A5)
- APOB (apolipoprotein B)
- APOC3 (apolipoprotein C3)
- APOE (apolipoprotein E)
- CD36 (CD36 molecule (CD36 blood group))
- CEL (carboxyl ester lipase)
- CES1 (carboxylesterase 1)
- CETP (cholesteryl ester transfer protein)
- CPT1A (carnitine palmitoyltransferase 1A)
- CPT1B (carnitine palmitoyltransferase 1B)
- CPT2 (carnitine palmitoyltransferase 2)
- DGAT1 (diacylglycerol O-acyltransferase 1)
- DGAT2 (diacylglycerol O-acyltransferase 2)
- LIPA (lipase A, lysosomal acid type)
- LIPC (lipase C, hepatic type)
- LIPE (lipase E, hormone sensitive type)
- LIPF (lipase F, gastric type)
- LIPG (lipase G, endothelial type)
- LPL (lipoprotein lipase)
- MGLL (monoglyceride lipase)
- MOGAT1 (monoacylglycerol O-acyltransferase 1)
- MOGAT2 (monoacylglycerol O-acyltransferase 2)
- MOGAT3 (monoacylglycerol O-acyltransferase 3)
- MTTP (microsomal triglyceride transfer protein)
- P4HB (prolyl 4-hydroxylase subunit beta)
- PLB1 (phospholipase B1)
- PNLIP (pancreatic lipase)
- PNLIPRP1 (pancreatic lipase related protein 1)
- PNLIPRP2 (pancreatic lipase related protein 2 (gene/pseudogene))
- PNPLA3 (patatin like domain 3, 1-acylglycerol-3-phosphate O-acyltransferase)
- PNPLA4 (patatin like domain 4, phospholipase and triacylglycerol lipase)
- SLC27A1 (solute carrier family 27 member 1)
